Cxadr
Mus musculus, miEAA, NPInter mature

microRNAs (25):
- mmu-miR-669e-5p
- mmu-miR-881-3p
- mmu-miR-138-1-3p
- mmu-miR-465c-3p
- mmu-miR-669d-5p
- mmu-miR-362-3p
- mmu-miR-216b-5p
- mmu-miR-409-3p
- mmu-miR-692
- mmu-miR-465a-3p
- mmu-miR-190b-5p
- mmu-miR-7b-5p
- mmu-miR-501-3p
- mmu-miR-465b-3p
- mmu-miR-411-3p
- mmu-miR-295-3p
- mmu-miR-142a-3p
- mmu-miR-7a-1-3p
- mmu-miR-345-3p
- mmu-miR-1933-3p
- mmu-miR-293-3p
- mmu-miR-290a-3p
- mmu-miR-190a-5p
- mmu-miR-877-3p
- mmu-miR-1927
